# abnormal fat cell morphology

Organism: Mus musculus (genes given as human orthologs)
Source: Harmonizome dataset MPO Gene-Phenotype Associations
Set type: phenotype
Association: gene-phenotype associations from phenotyping studies of knockout mice
Measurement: association by various assays depending on phenotype

any structural anomaly of a fat-storing cell found mostly in the abdominal cavity and subcutaneous tissue of mammals (Mammalian Phenotype Ontology, MP_0009115)

Genes (138):
CTF1, PPARGC1B, NCOA3, PLIN2, HIF1AN, BUB1B, PLSCR3, ADIPOR2, HDC, DDI2, BBS12, NOS3, CERS6, PGF, TWIST2, NR2C2, PROX1, CRH, ALMS1, CYP19A1, WWTR1, KDM3A, ABCG1, SERPINA12, CNOT3,
SLC2A4, MC3R, MAPK8, LEP, FFAR4, GNAS, RBL1, LRP6, DLK1, OMA1, LCLAT1, TRIB1, SPART, ID4, PRLH, EIF6, MIR378A, AGT, RAPGEF3, CREBBP, ESRRA, PIK3CA, MMP19, PLIN1, DOK1,
CRHR2, SAMD4A, PPARGC1A, CES1, PRKG1, BGLAP, APOE, CIDEC, INSIG1, ERCC2, CBL, GDF3, PHF2, BRD2, ESR1, SIK3, MOGAT2, C5AR2, ANKRD26, MARK4, PIK3R1, FTO, LIPA, PCNA, CBY1,
JDP2, MC2R, CDKN1B, NCOR1, AGPAT2, BSCL2, CDKN1A, FGF21, NCOR2, FEN1, PTPN1, CSF2, TLR4, CLOCK, MRAP2, TRPV1, WDTC1, CAVIN2, CSPG4, TGFB1, PPARG, CEBPA, KSR1, FGL1, E2F1,
NMU, SERTAD2, TLR2, PLSCR1, HRH1, EPG5, ARRDC3, AGTR2, MFSD2A, PPARD, CAV1, GPD2, TBC1D4, LGALS12, CRTC3, NR1H4, DUSP1, EBF2, PDE3B, AQP7, ACOT11, POMC, TYK2, ARID5B, SRA1,
OPA3, LIPE, KL, CXCL14, PCK1, LPIN1, DMBX1, AEBP1, CCL13, PNRC2, SORBS1, CIDEB, ITPRID2

Link: http://www.informatics.jax.org/searches/Phat.cgi?id=MP:0009115
